microRNA set: mir-1
Organism: Rattus norvegicus
Source: miEAA, miRBase Family precursor

microRNAs (4):
rno-mir-1, rno-mir-1b, rno-mir-206, rno-mir-3571
